luminescent-proteins
Homo sapiens, Harmonizome dataset Phosphosite Textmining Biological Term Annotations

Set type: biological term
Association: protein-biological term associations by occurrence of biological term in abstracts of publications describing phosphosite on protein
Measurement: association by text-mining

Genes (101):
- ADRB2 (adrenoceptor beta 2)
- AKAP13 (A-kinase anchoring protein 13)
- AKT1 (AKT serine/threonine kinase 1)
- ANXA1 (annexin A1)
- AP2B1 (adaptor related protein complex 2 subunit beta 1)
- AQP2 (aquaporin 2)
- AQP4 (aquaporin 4)
- BAD (BCL2 associated agonist of cell death)
- BCAR1 (BCAR1 scaffold protein, Cas family member)
- BIRC5 (baculoviral IAP repeat containing 5)
- BRCA2 (BRCA2 DNA repair associated)
- C5AR1 (complement C5a receptor 1)
- CACNB2 (calcium voltage-gated channel auxiliary subunit beta 2)
- CAMK2A (calcium/calmodulin dependent protein kinase II alpha)
- CAV1 (caveolin 1)
- CDC25C (cell division cycle 25C)
- CDCP1 (CUB domain containing protein 1)
- CFL1 (cofilin 1)
- CNN3 (calponin 3)
- CRK (CRK proto-oncogene, adaptor protein)
- CTNNB1 (catenin beta 1)
- DAPK1 (death associated protein kinase 1)
- DIXDC1 (DIX domain containing 1)
- DLG2 (discs large MAGUK scaffold protein 2)
- DNM1L (dynamin 1L)
- DNM2 (dynamin 2)
- DOK2 (docking protein 2)
- DRD1 (dopamine receptor D1)
- EGFR (epidermal growth factor receptor)
- ENAH (ENAH actin regulator)
- EPOR (erythropoietin receptor)
- EZR (ezrin)
- FAS (Fas cell surface death receptor)
- FLNA (filamin A)
- FOXO1 (forkhead box O1)
- FOXO3 (forkhead box O3)
- FOXO6 (forkhead box O6)
- FXYD1 (FXYD domain containing ion transport regulator 1)
- GJA1 (gap junction protein alpha 1)
- GRIK2 (glutamate ionotropic receptor kainate type subunit 2)
- GRIN2C (glutamate ionotropic receptor NMDA type subunit 2C)
- HCLS1 (hematopoietic cell-specific Lyn substrate 1)
- ICAM3 (intercellular adhesion molecule 3)
- INSR (insulin receptor)
- IRAK1 (interleukin 1 receptor associated kinase 1)
- KCNJ1 (potassium inwardly rectifying channel subfamily J member 1)
- KIDINS220 (kinase D interacting substrate 220)
- KIF2C (kinesin family member 2C)
- KSR1 (kinase suppressor of ras 1)
- LGALS3 (galectin 3)
- MAP2K5 (mitogen-activated protein kinase kinase 5)
- MAP3K5 (mitogen-activated protein kinase kinase kinase 5)
- MAPK1 (mitogen-activated protein kinase 1)
- MAPK14 (mitogen-activated protein kinase 14)
- MAPK3 (mitogen-activated protein kinase 3)
- MAPK8 (mitogen-activated protein kinase 8)
- MAPT (microtubule associated protein tau)
- MARCKS (myristoylated alanine rich protein kinase C substrate)
- MC4R (melanocortin 4 receptor)
- MYL12B (myosin light chain 12B)
- MYLK (myosin light chain kinase)
- NOS3 (nitric oxide synthase 3)
- NR3C1 (nuclear receptor subfamily 3 group C member 1)
- NUDC (nuclear distribution C, dynein complex regulator)
- OPRK1 (opioid receptor kappa 1)
- OPRM1 (opioid receptor mu 1)
- PIK3C2A (phosphatidylinositol-4-phosphate 3-kinase catalytic subunit type 2 alpha)
- PIN1 (peptidylprolyl cis/trans isomerase, NIMA-interacting 1)
- PIP4K2A (phosphatidylinositol-5-phosphate 4-kinase type 2 alpha)
- PLA2G4A (phospholipase A2 group IVA)
- PLCG1 (phospholipase C gamma 1)
- PLCG2 (phospholipase C gamma 2)
- PLK1 (polo like kinase 1)
- PML (PML nuclear body scaffold)
- PPP1R2 (protein phosphatase 1 regulatory inhibitor subunit 2)
- PRKAA1 (protein kinase AMP-activated catalytic subunit alpha 1)
- PRKAB1 (protein kinase AMP-activated non-catalytic subunit beta 1)
- PRKCB (protein kinase C beta)
- PRKCD (protein kinase C delta)
- PRKD1 (protein kinase D1)
- PTK2 (protein tyrosine kinase 2)
- PTK2B (protein tyrosine kinase 2 beta)
- PTPN6 (protein tyrosine phosphatase non-receptor type 6)
- PXN (paxillin)
- RALA (RAS like proto-oncogene A)
- RCC1 (regulator of chromosome condensation 1)
- SLC6A3 (solute carrier family 6 member 3)
- SNAP25 (synaptosome associated protein 25)
- SORBS3 (sorbin and SH3 domain containing 3)
- SRC (SRC proto-oncogene, non-receptor tyrosine kinase)
- STAT1 (signal transducer and activator of transcription 1)
- STAT3 (signal transducer and activator of transcription 3)
- STK11 (serine/threonine kinase 11)
- STX1A (syntaxin 1A)
- STXBP1 (syntaxin binding protein 1)
- THRA (thyroid hormone receptor alpha)
- TNP2 (transition protein 2)
- TP53 (tumor protein p53)
- WWOX (WW domain containing oxidoreductase)
- YAP1 (Yes1 associated transcriptional regulator)
- ZBTB4 (zinc finger and BTB domain containing 4)
